nucleotide transport
Arabidopsis thaliana, Gene Ontology annotations

The directed movement of a nucleotide, any compound consisting of a nucleoside that is esterified with (ortho)phosphate, into, out of or within a cell.

Identifier: GO:0006862
Parent terms: is a organophosphate ester transport; is a nucleobase-containing compound transport
Child terms with annotated genes: purine nucleotide transport (23); FAD transport (1); nucleotide transmembrane transport (14)
Aspect: biological process
Evidence codes: IEA electronic annotation

Genes annotated directly: involved in, IEA (7):
ATNTT2, PXN, NTT1, NDT1, NDT2, AT5G05310, FOLT1

Further genes annotated to more specific terms (17):
- PNC1 (peroxisomal adenine nucleotide carrier 1)
- ER-ANT1 (endoplasmic reticulum-adenine nucleotide transporter 1)
- AT1G12600 (UDP-N-acetylglucosamine (UAA) transporter family)
- AAC1 (ADP/ATP carrier 1)
- TAAC (thylakoid ATP/ADP carrier)
- APC2
- AAC3 (ADP/ATP carrier 3)
- APC1 (Mitochondrial substrate carrier family protein)
- PM-ANT (Mitochondrial substrate carrier family protein)
- UTR5 (UDP-galactose transporter 5)
- PNC2 (peroxisomal adenine nucleotide carrier 2)
- UTR2 (UDP-galactose transporter 2)
- APC3 (Mitochondrial substrate carrier family protein)
- AT5G59740 (UDP-N-acetylglucosamine (UAA) transporter family)
- AAC2 (ADP/ATP carrier 2)
- AZG2 (Xanthine/uracil permease family protein)
- ADNT1 (adenine nucleotide transporter 1)
